cauda epididymis
Mus musculus, Alliance of Genome Resources curated wild-type expression

Identifier: EMAPA:19292
Parent terms: part of epididymis
Child terms with annotated genes: epithelium of cauda of epididymis (1)
Aspect: anatomical structure

Genes expressed here (11):
- Emx2 (empty spiracles homeobox 2): (TS28, RT-PCR) PMID:18304314
- Eppin (epididymal peptidase inhibitor): (TS28, immunohistochemistry) PMID:12909348; (TS28, western) PMID:12909348
- Prrx2 (paired related homeobox 2): (TS28, RT-PCR) PMID:18304314
- Lbx2 (ladybird homeobox 2): (TS28, RT-PCR) PMID:18304314; (TS27, RNA in situ) PMID:18304314; 1 more
- Psap (prosaposin): (TS28, RNA in situ) PMID:7992842
- Fscb (fibrous sheath CABYR binding protein): (TS28, immunohistochemistry) PMID:17855365
- Gbx1 (gastrulation brain homeobox 1): (TS28, RT-PCR) PMID:18304314
- Ly6k (lymphocyte antigen 6 family member K): (TS28, immunohistochemistry) PMID:20920470
- Mmp7 (matrix metallopeptidase 7): (TS28, RNA in situ) PMID:7579699
- Dmbx1 (diencephalon/mesencephalon homeobox 1): (TS28, RT-PCR) PMID:18304314
- Pkd1 (polycystin 1, transient receptor potential channel interacting): (TS27, knock-in reporter) PMID:23933588

Further genes annotated to more specific terms (1):
Tspo
